# ZNF132 (zinc finger protein 132)

Organism: Homo sapiens
Source: ChEA3 tissue library, lung
Content: genes co-expressed with the factor in samples of this tissue

Co-expressed genes (300):
PCDHGA11, TP53BP1, ZNF112, NCDN, PCDHGB3, LARS2, DDB1, ZNF300, ADGRA3, MAN1B1, TTLL11, AHRR, ZNF229, FKBP10, PCDHGB5, DDOST, SEC31A, SMARCAD1, POLR2B, AARS2, SHC1, POLH, RBFOX2, SARS1, IMPDH2,
SND1, P3H3, DHDDS, DVL2, IARS1, COPA, AL365181.1, CEND1, FAT1, RIN1, CBX6, PPM1AP1, ARSJ, TBC1D3C, RP11-410L14.1, GPR176, PCDHGB4, ZNF221, PCDHGA7, SRP68P2, SEC24D, LRSAM1, RPS26P52, ZNF436, ZSCAN23,
DRP2, DHX15, ZKSCAN2, NCS1, WDR36, CHD8, TBC1D3F, SSR2, TRIM32, RPL7A, VCP, NAGS, COPG1, ZNF560, ZNF79, CCDC71, APPBP2, DDX20, GPSM1, TEX22, PRPH2, SACS, PCDHGB2, SMG8, SMG5,
PDCD11, POLR3A, GTF3C1, RP11-140C5.3, MKRN2, REXO4, FOXR2, ZNF627, PCDHGA2, PLOD3, HNRNPC, PFN2, SEC61A1, AC009237.8, EXT1, POLR3D, TXLNA, TMEM263, PSRC1, QARS, SUPT16H, RNF31, PHF23, LUZP1, SF3B3,
ZNF134, UBE2FP3, SIX4, ULBP3, SLC26A6, ZCCHC4, AC009237.11, CUL7, UBFD1, MARS2, MAP1A, SNAI2, SEC13, MLH1, ITM2C, TNFRSF10D, AC011290.5, EXOC7, GFM2, RP11-493E3.1, HGS, MTNAP1, MTSS2, ZNF668, KCTD17,
DCTN5, EXOC6B, CRYBB2, PCDH18, ZNF354C, ELK1, FZR1, KAZALD1, SHMT2, EMC1, TOP3B, GAPDHP24, MARS1, PRDM8, LNP1, APEH, TRAM2, RAB23, SEPTIN11, TAF2, ZBTB6, EXTL1, NUP188, RP11-463O9.1, RP11-21I4.3,
PCDHGB1, SMAD5, LLGL1, DSEL, CHAC1, RPS6KC1, PWP2, AC009237.2, UBE3C, SYT1, DDX31, PPIB, GANAB, IGHVIII-38-1, KCNQ5, GLT8D1, PCDHGA9, TEX10, DBN1, KIRREL1, IL17F, PCDHB15, SERPINH1, FBN1, ZFR,
RNF123, WDR3, PRPSAP2, GTF2IP6, FAF2, MUS81, CHPF2, EIF2AK4, LRRC17, MTX3, FSCN1, MAPKAP1, TCAF1, FTSJ3, ZNF35, RP11-167P23.4, MBTPS1, TMEM35A, PPP1R8, XRCC5, SLC30A9, ZFP69B, CLEC11A, PFKM, RFC1,
PAGE5, COG4, ZZZ3, TCF12, TOMM70, TPM2, UBE3A, SKP2, SURF4, PNPLA3, EXTL2, AFAP1, RTL6, TMEM79, ZNF282, ARHGEF33, RP11-210N13.1, TIGD2, MSANTD4, LOXL2, EIF3D, ZCCHC3, PAMR1, H4C5, RP11-835E18.4,
PTDSS1, ARCN1, TWSG1, ZNF606, MAGEA8, ANO4, TSACC, DNAJC13, GPX8, RP11-72M10.4, DHX30, UBR4, SMC1B, ABHD17AP1, CBARP, SCYL1, NCBP1, RP11-589M2.1, EPRS1, EIF4A1, TRIM37, SEMA3A, RNF20, RACGAP1, ZNF510,
MAGED4B, COPB2, PLOD1, PPAT, CCT3, EIF3L, PCDHGA4, VPS18, SPECC1L, IPPK, SNAPC4, PSMD5, TMX2P1, NXF2, ERCC3, SLC4A7, TM6SF2, RP1-34B20.21, MICU3, TMEM184C, GYS1, MAEL, ABL1, SDAD1, CLTC,
SPTAN1, GPSM2, CTD-2228K2.1, RPS27P20, HLTF, SEC23A, HOMER2P1, H4C16, AC018696.1, TBC1D16, SART3, LPAR1, RRP36, RP11-395C3.1, PCDHA7, CHD4, NTF3, ZW10, VIM, NOC2L, USP19, POLR3B, WRAP53, RANGAP1, COX7B2
